Organism: Homo sapiens
Source: ChEA3 tissue library, lung
Content: genes co-expressed with the factor in samples of this tissue

Co-expressed genes (300):
TESC, LIPF, AGR2, PIK3C2G, ST6GALNAC1, FA2H, EPS8L3, GJB1, C16orf89, RP11-459D22.1, PLS1, HID1, LGALS4, GCNT3, SERPINA4, RAP1GAP, ARSL, SYT13, RPS6, PCBD1, BAIAP2L2, C5, DOK4, TMEM141, SEMA4G,
DNAJC12, TFF1, RP11-356M20.1, TSPAN8, DCDC2, PRR15, C9orf152, RHPN2, TFF2, RASSF10, FGL1, MCU, GPX2, SGK2, MISP, KRT83, TM4SF5, KLHDC7A, SRC, HKDC1, TFF3, AKR1B10P1, ANXA10, STARD10, BCO1,
FOXP4, SEPHS2, MUC13, RPS16, UNC5CL, TCEA1, ETV4, SLC45A4, LGR4, TCEA1P3, CYP2C18, TMEM97, ENTPD8, BHLHA15, GPRC5C, SEC11A, HNF1A, NPC1L1, TOM1L1, SLC44A3, PLEKHA6, KIF12, KDELR1, MUCL3, PPM1H,
CYSTM1, LSR, IGFBP1, VN1R48P, RAB25, A4GNT, PRSS16, SPDEF, KAAG1, ABHD17C, ATP8A2P1, MANF, FOXA2, ATP1B1, MUC5AC, PDIA4, LTAP1, FCGBP, GPR160, GOLM1, TOX3, VILL, BCAS1, RPH3AL, TST,
CLDN2, SLC16A13, MUC5B, GABRB3, PTPRN2, SMIM24, MYRF, SDF2L1, NALF2, AKR7A3, SMOC1, AKR1C3, APOH, FAM177B, PGD, MUC6, CSGALNACT1, ANXA4, TSPAN15, CMTM8, LGR5, TMEM92, BACE2, TMED3, CTDNEP1,
RBCK1, TMED2, ACBD5, POF1B, CDR2L, PCSK9, GFUS, FER1L6, CAPN5, UGT2B15, OLFM4, DBNDD1, TPT1, SPR, IDH1, ITIH2, PNMA2, RASSF7, RP11-903H12.5, RP11-757O6.6, SYVN1, HNF1B, PCDHAC2, SSR2, FBL,
ERP29, UGDH, DDRGK1, AKR1B10, SLC39A14, SLC3A2, CYP2S1, SCARB1, TM9SF3, RP11-407N17.3, PRKCG, RP11-757F18.3, CRYZ, C2orf72, LHX8, RPL19, CA12, SMKR1, FGB, LEFTY1, EEF1B2, SGCZ, MRM1, DNAJC22, RP11-40A7.2,
GOLT1A, GFPT1, MAP7, MAGT1, CTSE, GSR, TRNP1, AIFM2, SPINT2, CNNM1, NPIPB7, SPSB2, GSK3A, RDH10, S100P, RPL41, NUCB2, INAVA, GALE, BAMBI, PAK4, ERLEC1, DHX32, AARS1, OR7E14P,
TNFRSF1A, RAB15, HHEX, IHH, TM4SF4, PIGO, RP11-390F4.2, HTR1D, TSKU, SLC16A4, CYB5B, CEBPG, THEM6, SLC51B, PCSK1N, SSTR5, ARL1, AMIGO2, ALDOB, KRT10, TDP2, ENTPD2, ISOC2, GRAMD1A, RNF103,
PRAG1, PDIA6, TMEM54, RPS15A, SPG21, HSP90B1, DUSP4, CEACAM7, MTFR1, GHDC, ENTPD6, TBX18, APEX1, RPL13A, SELENOS, VSIG1, SLC33A2, CLDN23, MRPS16, SLC35A2, TRIM16, PGAP4, LTBR, G6PD, CNTN1,
PCGF2, CPLX2, MLEC, GAL3ST1, SLC1A5, GJD3, PPDPF, GALNT4, RPL18, FBXO17, LONP1, GAREM1, IL18, CD99L2, HCN2, F7, ANXA13, FGFR4, RP11-719K4.3, PPIB, NPAS2, B3GNT3, IGFL1P1, TMEM184A, CLPTM1,
SDSL, LRRC26, LAD1, MMP15, KRT81, SPINK4, F2RL1, METTL25B, PRSS2, BAIAP2L1, ERN2, TMEM9, BCAT2, ERMP1, ATP2A2, RPS3A, MRPS35, IL22RA1, PRDX4, KRT18, RPS18, COASY, RPL10A, GALNT7, AC007326.9

Transcription factor: FOXA3 (forkhead box A3)
